# opsin transport

Organism: Homo sapiens
Source: Gene Ontology annotations
Aspect: biological process
Evidence codes: IMP mutant phenotype

The directed movement of an opsin (a G protein-coupled receptor of photoreceptor cells) into, out of or within a cell, or between cells, or within a multicellular organism by means of some agent such as a transporter or pore.

Genes annotated directly (1):
- KIF3B (kinesin family member 3B): involved in, IMP PMID:32386558

Identifier: GO:0036372
Parent terms: is a protein transport
